Organism: Homo sapiens
Source: Harmonizome dataset Reactome Pathways 2014
Set type: pathway

Genes (29):
HSPA1B, HSPA1A, EEF1A1, HSPH1, RLN1, PTGES3, HSP90AB1, DNAJB6, RPA1, SERPINH1, RPA3, UBB, GML, DEDD2, HSF1, VCP, DNAJB1, COL4A6, HSP90AA1, MRPL18, RPA2, CRYBA4, HDAC6, TNFRSF21, HSPA1L,
HSPA6, HSBP1, YWHAE, FKBP4

Gene list: HSF1 activation
Link: http://www.reactome.org/PathwayBrowser/#/R-HSA-3371511
